Organism: Mus musculus
Source: miEAA, miRPathDB GO Biological process mature

microRNAs (1):
- mmu-miR-501-5p

microRNA set: positive regulation of chondrocyte differentiation
